Organism: Gallus gallus
Source: miRDB v6.0
Method: targets predicted by MirTarget, scored from 50 to 100; a score above 80 is most likely real

Predicted targets, score 80 to 90 (45):
- RRAD (RRAD, Ras related glycolysis inhibitor and calcium channel regulator)
- ZFAND5 (zinc finger AN1-type containing 5)
- NOL4 (nucleolar protein 4)
- NETO2 (neuropilin and tolloid like 2)
- PLCXD3 (phosphatidylinositol specific phospholipase C X domain containing 3)
- CDK6 (cyclin dependent kinase 6)
- KLF6 (Kruppel like factor 6)
- CREB5 (cAMP responsive element binding protein 5)
- XYLT1 (xylosyltransferase 1)
- MYH10 (myosin, heavy chain 10, non-muscle)
- TMED5 (transmembrane p24 trafficking protein 5)
- KCNT2 (potassium sodium-activated channel subfamily T member 2)
- CCNT2 (cyclin T2)
- BOD1L1 (biorientation of chromosomes in cell division 1 like 1)
- AGMO (alkylglycerol monooxygenase)
- TOLLIP (toll interacting protein)
- VSTM2A (V-set and transmembrane domain containing 2A)
- TSHZ1 (teashirt zinc finger homeobox 1)
- PSME4 (proteasome activator subunit 4)
- CGGBP1 (CGG triplet repeat binding protein 1)
- TARDBP (TAR DNA binding protein)
- ZFHX4 (zinc finger homeobox 4)
- TRIM23 (tripartite motif containing 23)
- ACTN1 (actinin, alpha 1)
- MGAT4A (alpha-1,3-mannosyl-glycoprotein 4-beta-N-acetylglucosaminyltransferase A)
- SLITRK4 (SLIT and NTRK like family member 4)
- ZNF512 (zinc finger protein 512)
- BNC2 (basonuclin 2)
- SGCE (sarcoglycan epsilon)
- FRY (FRY microtubule binding protein)
- SP3 (Sp3 transcription factor)
- TDRD3 (tudor domain containing 3)
- DOPEY2 (dopey family member 2)
- CPSF2 (cleavage and polyadenylation specific factor 2)
- GPC5 (glypican 5)
- APP (amyloid beta precursor protein)
- KPNA5 (karyopherin subunit alpha 5)
- RERG (RAS like estrogen regulated growth inhibitor)
- TRIP11 (thyroid hormone receptor interactor 11)
- ZNF236 (zinc finger protein 236)
- GAB1 (GRB2 associated binding protein 1)
- MAN1A2 (mannosidase alpha class 1A member 2)
- SKIDA1 (SKI/DACH domain containing 1)
- HTATSF1 (HIV-1 Tat specific factor 1)
- FGFR3 (fibroblast growth factor receptor 3)

Predicted targets, score 90 to 100 (26):
AFTPH, COL6A2, EMP1, FOXO1, GCSH, GLRA3, GRAMD4, HEATR5A, KLHL2, KLHL21, MB21D2, METTL4, MTRES1, NLGN1, OGN, PCSK2, PLXDC2, PRTG, RORA, SAYSD1, SMURF1, SOX11, STARD13, THSD4, TNPO1,
TSC22D2

Transcript models since retired from RefSeq, score 80 or more (73):
XM_004935191, XM_004935194, XM_004939304, XM_004939917, XM_004941738, XM_004949075, XM_004949076, XM_015273215, XM_015273223, XM_015276724, XM_015277715, XM_015278518, XM_015278520, XM_015278887, XM_015278888, XM_015278889, XM_015279079, XM_015279837, XM_015280152, XM_015280154, XM_015280157, XM_015280165, XM_015280166, XM_015280167, XM_015280168,
XM_015280169, XM_015280175, XM_015280177, XM_015280178, XM_015280179, XM_015280180, XM_015280182, XM_015281931, XM_015281933, XM_015282415, XM_015282619, XM_015284324, XM_015284586, XM_015284721, XM_015284722, XM_015284730, XM_015285300, XM_015285434, XM_015286013, XM_015286014, XM_015286694, XM_015287628, XM_015287629, XM_015289410, XM_015290136,
XM_015290139, XM_015290140, XM_015290143, XM_015290144, XM_015290145, XM_015290147, XM_015291652, XM_015291653, XM_015291654, XM_015291656, XM_015291658, XM_015291659, XM_015292067, XM_015292476, XM_015292477, XM_015294376, XM_015295126, XM_015295127, XM_015297802, XM_418719, XM_420402, XM_420527, XM_421228

microRNA: gga-miR-1397-3p
